acute disseminated encephalomyelitis
Homo sapiens, Harmonizome dataset DISEASES Text-mining Gene-Disease Association Evidence Scores

An encephalomyelitis characterized by inflammation located_in brain and located_in spinal cord that damages myelin. It usually occurs after viral infection, but also following vaccination, bacterial or parasitic infection. (Human Disease Ontology, DOID_639)

Set type: disease
Association: gene-disease associations from automated text-mining of biomedical literature
Measurement: association by text-mining

Genes (44):
MBP, MOG, AQP4, ENTREP3, HCRT, ELP2, CYTH1, PMP2, ADSS2, OPN3, IKBKG, PCNT, MAG, UNC13D, HSPD1, CCL1, NRP1, CLDN11, S100B, CFI, CDR2, ELAVL3, CXCL1, SLC7A11, CDR1,
LGI1, CNTN2, NEFH, PRF1, AQP1, CD4, SOX10, POLG, CNTF, HLA-C, HLA-DQB1, OCLN, CCL22, CCL11, TNFRSF1A, IL1RN, FLT1, FASLG, TNFRSF1B
